Organism: Homo sapiens
Source: Harmonizome dataset PFOCR Pathway Figure Associations 2024
Set type: pathway
Association: protein-pathway associations extracted from figures in published literature
Measurement: association by literature curation

Genes (7):
- TSC1 (TSC complex subunit 1)
- RHEB (Ras homolog, mTORC1 binding)
- PTEN (phosphatase and tensin homolog)
- MTOR (mechanistic target of rapamycin kinase)
- PDK1 (pyruvate dehydrogenase kinase 1)
- RICTOR (RPTOR independent companion of MTOR complex 2)
- TSC2 (TSC complex subunit 2)

Gene set: PMC2872207__F4
Akt signaling pathway (Pathway Figure Optical Character Recognition, )
Study: PMC2872207
Link: https://pfocr.wikipathways.org/figures/PMC2872207__F4.html
